Organism: Homo sapiens
Source: Harmonizome dataset COSMIC Cell Line Gene CNV Profiles
Set type: cell line
Association: gene-cell line associations by copy number variation of gene across cell lines
Measurement: copy number variation by microarray

High copy number (441):
TMT1B, GDF11, MIP, SARNP, ATP5F1B, SLC11A2, GTSF1, CS, COQ3, FAXC, RBMS2, SNORD59B, SNORD59A, ZNF385A, SLC61A1, RDH5, PRIM1, BAZ2A, PFDN5, PNISR, DNAJC14, PTGES3, TIMELESS, COQ10A, GLS2,
SLC39A5, ATF1, ASCC3, STAT2, ESPL1, CNPY2, TMT1A, CD63, APOF, ANKRD52, USP45, POU3F2, UFL1, BLOC1S1, ORMDL2, GPR84, IL23A, NABP2, BLOC1S1-RDH5, HIGD1C, FBXL4, CCNC, TMPRSS12, DIP2B, PAN2,
OR10P1, PRDM13, ITGA5, MMP19, TSTD3P, MYG1, NACA, SPRYD4, ITGA7, FIGNL2, ZC3H10, MAP3K12, RARG, HNRNPH1, TAMALIN, ACVR1B, SQSTM1, RNF41, MRNIP, ATF7, SP7, RDH16, NFE2, PYM1, TNS2,
MIR615, IGFBP6, IKZF4, PRDM1, MYL6, CSAD, RUFY1, ATP5MC2, SP1, CANX, TARBP2, PMEL, COPZ1, MYL6B, FLJ12825, KRT7, CBY3, KRT8, ACVRL1, LETMD1, DGKA, NR4A1, KRT18, ANKRD33, KRT80,
SUOX, SPRYD3, PRR13, PCBP2, CDK2, RAB5B, ATG5, RPS26, HOXC6, HOXC4, HOXC5, LTC4S, NPFF, LOC283335, LOC100240735, MIR1229, HNRNPA1, ITGB7, CALCOCO1, MAML1, SOAT2, SMARCC2, LOC494150, LOC100652999, HOXC8,
SMUG1, ERBB3, MIR3198-2, MIR148B, SPATA31J1, ZNF740, RPL41, ADAMTS2, SDR9C7, AAAS, LINC00592, LINC02381, HSD17B6, PA2G4, CBX5, MGAT4B, CSRNP2, AMHR2, LOC100240734, TBC1D9B, ESYT1, KRT81, KRT82, HOXC10, TFCP2,
SCN8A, GPAT2, KRT83, HOXC13, HOXC12, FAHD2CP, FLT4, KRT86, KRT85, KRT84, EIF4B, HOXC11, KRT6B, CNOT6, TRIM41, CELA1, HOXC9, ACKR5, KCNIP3, LOC400940, OR2Y1, GFPT2, SCGB3A1, TRIM43, ZBTB39,
MIR196A2, RNF130, MYO1A, KRT75, KRT74, KRT71, KRT73, KRT72, SNORD96A, KRT78, NEMP1, HOTAIR, MIR4638, RASGEF1C, MIR340, KRT6C, OR2V1, KRT6A, BIN2, SMAGP, MAPK9, DAZAP2, KRT2, RACK1, KRT5,
MGAT1, TRIM52, POU6F1, FAHD2A, BTNL8, TRIM7, GALNT6, ZFP62, BTNL9, OR2V2, LINC00847, SLC4A8, TAC3, ANKRD36C, KCNF1, TRIM43B, HEIH, KRT4, MBOAT2, KRT77, ID2, KRT79, KRT76, RTN4IP1, KIDINS220,
CRYBG1, SNORD95, KRT1, KRT3, INHBC, CST5, GGTLC1, CST2, CST9L, CST4, CST3, ARHGAP9, INHBE, CST9, GLI1, CST1, DDIT3, CST13P, MARS1, CST8, MBD6, NXT1, NAPB, CSTL1, CST11,
DCTN2, GZF1, LINC00906, LOC100506844, LOC100505835, UQCRFS1, EEF1AKMT3, MIR26A2, CTDSP2, METTL1, AVIL, TSFM, DTX3, CYP27B1, MARCHF9, PIP4K2C, B4GALNT1, AGAP2-AS1, AGAP2, CDK4, SLC26A10P, TSPAN31, ARHGEF25, ZNF536, PLEKHF1,
POP4, C19orf12, LOC284395, NBAS, VSTM2B, DDX1, CCNE1, URI1, NSUN2, SRD5A1, UBE2QL1, MED10, MIR4454, LINC02145, IRX1, ADAMTS16, CFAP90, ROPN1L-AS1, ANKRD33B, FASTKD3, ATPSCKMT, MTRR, CCT5, CMBL, ROPN1L,
MARCHF6, DAP, BASP1-AS1, TARS1, MIR4636, DROSHA, MIR4458, LOC729506, C5orf22, ZNF622, RETREG1, SEMA5A, SUB1, LOC340113, BASP1, NPR3, RXFP3, TAS2R1, SNORD123, MARCHF11, MYO10, SLC45A2, C1QTNF3, PTGER4, LOC401177,
AMACR, RICTOR, LOC100130744, DNAH5, OTULINL, NUP155, GDNF-AS1, FYB1, EGFLAM-AS4, EGFLAM-AS2, GDNF, DAB2, SPEF2, CPLANE1, IL7R, MIR3650, EGFLAM, MIR4637, LIFR, WDR70, SLC1A3, ANKH, C9, MYCNOS, LOC646719,
OSMR, CAPSL, MYCN, NIPBL, TRIO, MIR580, FBXL7, RANBP3L, LMBRD2, UGT3A1, SKP2, UGT3A2, RAI14, RAD1, DNAJC21, AGXT2, BRIX1, PRLR, TTC23L, LOC340107, BTNL3, GRIK2, DCD, LIN28B, MANEA,
POPDC1-AS1, NCKAP1L, POPDC1, PPP1R1A, LIN28B-AS1, LACRT, POPDC3, GLYCAM1, PDE1B, FUT9, SHMT2, HACE1, STAC3, COXFA4L2, PREP, LOC100133331, NXPH4, LRP1, NAB2, MIR1228, LOC100132062, STAT6, APMAP, CST7, VSX1,
ACSS1, SYNDIG1, ENTPD6, NANP, PYGB, GINS1, ZNF337, LOC284798, NINL, ABHD12, FLJ33581, SNORD81, R3HDM2, LOC284788, THBD, SSTR4, CD93, LINC00261, LINC00656, FOXA2, KIF5A, OS9, TENT4A, MIR4278, LOC442132,
ADCY2, MIR4279, MTMR12, ZFR, ADAMTS12, LOC285692, GOLPH3, PDZD2, CTNND2, CDH6, PRDM9, CDH10, PMCHL1, CDH18, GUSBP1, CDH12

Low copy number (40):
- MIR548AN (microRNA 548an)
- GPR18 (G protein-coupled receptor 18)
- UBAC2-AS1 (UBAC2 antisense RNA 1)
- GPR183 (G protein-coupled receptor 183)
- UBAC2 (UBA domain containing 2)
- SLC15A1 (solute carrier family 15 member 1)
- MIR3169 (microRNA 3169)
- PCDH20 (protocadherin 20)
- MIR3170 (microRNA 3170)
- IPO5 (importin 5)
- STK24 (serine/threonine kinase 24)
- TDRD3 (tudor domain containing 3)
- MIR548AR (microRNA 548ar)
- MIR548AQ (microRNA 548aq)
- DOCK9 (dedicator of cytokinesis 9)
- RNF113B (ring finger protein 113B)
- FARP1 (FERM, ARH/RhoGEF and pleckstrin domain protein 1)
- LINC00421 (long independently transcribed non-coding RNA 421)
- ANKRD26P3 (ankyrin repeat domain 26 pseudogene 3)
- FOCAD (focadhesin)
- HACD4 (3-hydroxyacyl-CoA dehydratase 4)
- STS (steroid sulfatase)
- IFNB1 (interferon beta 1)
- IFNW1 (interferon omega 1)
- IFNA21 (interferon alpha 21)
- IFNA4 (interferon alpha 4)
- IFNA16 (interferon alpha 16)
- IFNA17 (interferon alpha 17)
- IFNA10 (interferon alpha 10)
- IFNA14 (interferon alpha 14)
- IFNA7 (interferon alpha 7)
- IFNA22P (interferon alpha 22, pseudogene)
- IFNA5 (interferon alpha 5)
- KLHL9 (kelch like family member 9)
- IFNA6 (interferon alpha 6)
- IFNA13 (interferon alpha 13)
- IFNA2 (interferon alpha 2)
- IFNA8 (interferon alpha 8)
- IFNA1 (interferon alpha 1)
- IFNE (interferon epsilon)

Gene list: VMRC-LCD
cell line derived from lung (Cancer Cell Line Encyclopedia)
